# RBM5-AS1

Organism: Homo sapiens
Source: Enrichr library lncHUB lncRNA Co-Expression
Set type: genes whose expression correlates most with the named gene across public RNA-seq samples
Resource: https://amp.pharm.mssm.edu/lnchub/

Genes (100):
VPS13C, PROX2, ZBTB37, TUT4, ATAD2B, RBM33, HELZ, TNRC6B, N4BP2L2, SPDYE2, SPDYE9, CNTRL, MPHOSPH9, ATM, AGO4, CCDC66, PHIP, MACF1, GCNT7, ZNF808, ANKRD36, CARD8, SON, NPIPB8, GPATCH2L,
SPDYE16, RGL4, MYSM1, HEATR5B, TET2, ANKRD44, RBM5, LRRC37A, DNAH1, RC3H1, ZNF708, ZNF207, ZNF782, ZNF852, ZNF81, ZNF169, KMT2C, HNRNPH1, KMT2D, CARF, SETD2, SPDYE5, NPIPB9, ZNF493, MON2,
TSSK4, EBLN2, NR2C2, ZFC3H1, OGT, KMT2A, USP34, RFX7, BAZ2B, SRRM2, ARL17A, BPTF, SREK1, ANKAR, MGA, BTBD18, BIRC6, UBN2, BTAF1, TEX52, SPDYE21, PNISR, ANKRD61, HMBOX1, INO80D,
SPDYE1, PIKFYVE, TYW5, MDM4, SMG1, CCDC200, ZMYM6, ARID1B, SPDYE6, OCLM, SHPRH, BDP1, AGO3, KANSL1, ZNF445, ANKRD36B, SPDYE2B, DDX17, NUTM2G, LRRC37A2, TAS2R20, NKTR, BOD1L1, ZNF141, CHD9
